# MP:0002660 abnormal caput epididymis morphology

Organism: Mus musculus
Source: Enrichr library MGI Mammalian Phenotype 2017
Set type: genes associated with a phenotype

Genes (9):
- Baz1a (bromodomain adjacent to zinc finger domain 1A)
- Fshr (follicle stimulating hormone receptor)
- Ido1 (indoleamine 2,3-dioxygenase 1)
- Lgr4 (leucine-rich repeat-containing G protein-coupled receptor 4)
- Lhcgr (luteinizing hormone/choriogonadotropin receptor)
- Pax8 (paired box 8)
- Pla2g3 (phospholipase A2, group III)
- Ros1 (Ros1 proto-oncogene, receptor tyrosine kinase)
- Slc4a2 (solute carrier family 4 (anion exchanger), member 2)
